calcium ion import into sarcoplasmic reticulum
Bos taurus, Gene Ontology annotations

The directed movement of calcium ions into a sarcoplasmic reticulum.

Identifier: GO:1990036
Parent terms: is a intracellular transport; is a sarcoplasmic reticulum calcium ion transport
Aspect: biological process
Evidence codes: IEA electronic annotation; ISS sequence or structural similarity

Genes annotated directly (2):
- ATP2A1 (ATPase sarcoplasmic/endoplasmic reticulum Ca2+ transporting 1): involved in, ISS
- ATP2A2 (ATPase sarcoplasmic/endoplasmic reticulum Ca2+ transporting 2): involved in, IEA
